# abnormal cell physiology

Organism: Mus musculus (genes given as human orthologs)
Source: Harmonizome dataset MPO Gene-Phenotype Associations
Set type: phenotype
Association: gene-phenotype associations from phenotyping studies of knockout mice
Measurement: association by various assays depending on phenotype

any functional anomaly of the vital processes of the cell (Mammalian Phenotype Ontology, MP_0005621)

Genes (2170):
A1CF, A4GNT, AATF, ABCA1, ABCA12, ABCB10, ABCB6, ABCC9, ABCG1, ABCG5, ABHD2, ABHD5, ABL1, ACACB, ACADS, ACADVL, ACD, ACOT11, ACP1, ACSS1, ACTC1, ACTN4, ACVR1, ACVR1B, ADAM17,
ADAM8, ADAMTS20, ADAR, ADCY3, ADCYAP1, ADGRG1, ADGRG6, ADIPOQ, ADM, ADORA2B, ADRA1B, ADRA2B, ADRB2, ADRM1, AEBP1, AFG3L2, AGER, AGO4, AGR2, AGTR2, AHCTF1, AHI1, AHR, AHSP, AICDA,
AIFM1, AIFM2, AIP, AIRE, AIRN, AJUBA, AK1, AK7, AKR1A1, AKT1, AKT2, AKT3, ALDH18A1, ALDH1A2, ALDH2, ALKBH1, ALKBH2, ALKBH5, ALMS1, ALOX5, ALX3, AMBRA1, AMER1, AMN, AMOT,
AMOTL1, AMPD3, ANGPT2, ANGPTL2, ANKH, ANTXR1, ANTXR2, ANXA7, AOC3, AP2M1, AP3B1, AP3D1, APAF1, APBB1, APC, APC2, APEX1, APEX2, APLF, APOA1, APOB, APOE, APOF, APP, APPL1,
APTX, AQP7, AR, ARCN1, ARFGEF2, ARFRP1, ARHGAP1, ARHGAP32, ARHGEF15, ARHGEF4, ARID3A, ARID3B, ARID4A, ARID5B, ARIH2, ARL6, ARL6IP5, ARNT, ARNT2, ARPC3, ARSB, ARSG, ARX, ASAH1, ASCL1,
ASCL2, ASH2L, ASIC3, ASIP, ASS1, ASTN1, ASXL1, ASZ1, ATAD5, ATAT1, ATE1, ATF4, ATF6, ATF6B, ATG16L1, ATG4B, ATG4C, ATG9A, ATM, ATMIN, ATOH1, ATOH7, ATP1B2, ATP2A2, ATP2B2,
ATP6V0D2, ATP7A, ATP8B3, ATR, AURKA, AURKB, AVEN, AXIN1, AZI2, B3GNT2, B3GNT6, B4GALT1, BACE1, BACE2, BACH1, BAD, BAG3, BAG6, BARX1, BASP1, BATF3, BAX, BAZ1B, BBC3, BBS1,
BBX, BCAR1, BCL11A, BCL11B, BCL2, BCL2L1, BCL2L11, BCL2L12, BCL6, BCLAF1, BCO2, BCS1L, BDNF, BECN1, BHLHA9, BHLHE22, BHLHE23, BICC1, BID, BIRC3, BIRC5, BIRC6, BLM, BLNK, BLOC1S3,
BLOC1S4, BLOC1S5, BLOC1S6, BMAL1, BMF, BMP4, BMP8A, BMP8B, BMPR1A, BMPR1B, BNIP3, BNIP3L, BOLL, BPTF, BRAF, BRAP, BRCA1, BRCA2, BRD1, BRD2, BSCL2, BST2, BSX, BTRC, BUB1,
BUB1B, BUB3, C1QA, C1QBP, C3, C5AR2, CACFD1, CACNA1A, CACNA1C, CACNA1D, CACNG2, CACYBP, CADM1, CADPS2, CALCRL, CALR, CAMK2D, CAMK2G, CAMK4, CAMP, CAPG, CAPN1, CAPNS1, CAPRIN1, CASP12,
CASP2, CASP3, CASP4, CASP6, CASP7, CASP8, CASP9, CAST, CAT, CATSPER1, CATSPER2, CAV1, CAVIN3, CBFB, CBL, CBS, CBX2, CBX7, CBX8, CC2D1A, CCBE1, CCDC137, CCDC169-SOHLH2, CCDC39, CCDC47,
CCDC86, CCDC88A, CCKAR, CCL13, CCM2, CCN1, CCN2, CCN3, CCNA1, CCNA2, CCNDBP1, CCNE1, CCNF, CCNG1, CCNI, CCR1, CCR10, CCR2, CCR3, CCR5, CCR7, CCRL2, CCS, CD151, CD200,
CD22, CD247, CD27, CD274, CD28, CD34, CD36, CD38, CD3E, CD3G, CD40LG, CD44, CD47, CD59, CD69, CD74, CD79A, CDC14B, CDC20, CDC25A, CDC45, CDC73, CDCA8, CDH1, CDH4,
CDH5, CDK11A, CDK2, CDK2AP1, CDK4, CDK5R1, CDK5RAP2, CDK6, CDK7, CDKAL1, CDKN1A, CDKN1B, CDKN1C, CDKN2A, CDKN2B, CDKN2C, CDKN2D, CDON, CDX2, CEACAM1, CEBPA, CEBPB, CEBPD, CEBPE, CELSR3,
CEND1, CENPA, CENPC, CENPE, CERKL, CERS1, CERS6, CERT1, CFL1, CFLAR, CFTR, CHD2, CHD7, CHD8, CHDH, CHEK1, CHEK2, CHFR, CHI3L1, CHMP5, CHN1, CHN2, CHORDC1, CHRD, CHRNA7,
CHST14, CHST2, CHST4, CHTF18, CHUK, CIB1, CIMAP3, CIRBP, CIROZ, CISD1, CISD2, CIT, CITED1, CITED2, CKM, CKS1B, CLASP2, CLCN5, CLCN6, CLCN7, CLDN15, CLDN18, CLDN4, CLEC2D, CLIC4,
CLNS1A, CLOCK, CLP1, CLPP, CMKLR1, CNBD2, CNBP, CNGB3, CNN1, CNN2, CNOT3, CNOT7, CNR1, CNTF, CNTN1, CNTNAP2, COL10A1, COL13A1, COL1A1, COL5A3, COL8A2, COMMD3-BMI1, COPS2, COPS5, COPS6,
COPS8, COQ7, COQ9, CORO1A, COX17, COX7A1, CP, CPAP, CPEB1, CPLX1, CPT1C, CRADD, CREB3L1, CREBBP, CRH, CRIM1, CRIPTO, CRISP1, CRLF2, CRMP1, CRPPA, CRTAC1, CRTC3, CRYAA, CRYAB,
CRYBB2, CSF1, CSF1R, CSF2, CSF3R, CSK, CSNK2A2, CSPG4, CST6, CSTB, CTBS, CTC1, CTCF, CTCFL, CTF1, CTH, CTNNB1, CTNNBIP1, CTNND1, CTSB, CTSC, CTSD, CTSV, CTTN, CUL1,
CUL3, CUL4A, CUL4B, CUL7, CUL9, CUX2, CX3CL1, CX3CR1, CXADR, CXCL10, CXCL12, CXCL13, CXCR2, CXCR3, CXCR4, CXCR5, CYCS, CYLD, CYP11A1, CYP11B1, CYP19A1, CYP20A1, CYP26B1, CYP27B1, CYSLTR1,
CYTIP, DAAM1, DAB1, DAB2, DAB2IP, DACT2, DAD1, DAGLA, DAGLB, DAP3, DAPK1, DAW1, DAXX, DAZAP1, DCBLD2, DCC, DCK, DCLK1, DCLRE1A, DCLRE1C, DCN, DCSTAMP, DCTN1, DDB2, DDIT3,
DDIT4, DDR1, DDR2, DDX11, DDX17, DDX25, DDX4, DEF6, DEGS1, DERL2, DFFA, DFFB, DGCR8, DHRS2, DHX58, DHX9, DIAPH1, DIAPH3, DICER1, DIDO1, DIO3, DKC1, DKK2, DLC1, DLG4,
DLG5, DLK1, DLL1, DLL4, DLX5, DMBT1, DMD, DMRTA2, DMRTC2, DNA2, DNAAF2, DNAAF3, DNAAF4, DNAH11, DNAH5, DNAI1, DNAJC15, DNASE1, DNASE1L3, DNASE2, DNM1L, DNM2, DNMT1, DNMT3B, DOCK1,
DOCK2, DOK1, DOT1L, DPH1, DPPA3, DRD1, DRD2, DSC1, DSCAM, DSCC1, DSG2, DSG3, DSTN, DTX1, DUSP1, DUSP4, DUSP6, DYM, DYNC1LI1, DYNLL1, DYNLT2, E2F1, E2F2, E2F3, E4F1,
EBF2, ECSCR, ECSIT, EDAR, EDIL3, EDNRA, EDNRB, EEF1A2, EEF1E1, EEF2, EFHC1, EFNA2, EFNA5, EFNB1, EFNB2, EFNB3, EGFR, EGLN2, EGLN3, EGR1, EGR2, EGR4, EHD1, EHD4, EHMT2,
EIF2AK2, EIF2AK3, EIF2S2, EIF4E, EIF4EBP1, EIF4G2, EIF4G3, EIF6, ELAVL1, ELAVL4, ELMO1, ELOA, EMX2, EN1, ENAH, ENDOG, ENPP2, ENTPD5, EP300, EPCAM, EPG5, EPHA4, EPHA8, EPHB1, EPHB2,
EPHB3, EPM2A, EPO, EPOR, EPPK1, EPS15, EPS8, ERBB2, ERBB3, ERCC1, ERCC2, ERCC3, ERCC6, ERCC8, ERF, ERI1, ERN1, ERO1A, ESAM, ESCO1, ESCO2, ESPL1, ESR1, ESR2, ESRRA,
ESRRG, ETS1, ETV2, ETV5, EVC2, EVL, EWSR1, EXO1, EXT1, EYA1, EZH2, F2R, F2RL1, F3, FABP3, FADD, FADS1, FAF1, FAH, FAHD2B, FAIM, FAM107B, FANCA, FANCC, FANCD2,
FANCG, FANCL, FANCM, FAS, FASLG, FAT4, FBLIM1, FBLN5, FBN2, FBXL5, FBXO4, FBXO45, FBXO5, FCER2, FCGR1A, FCGR2B, FCMR, FEN1, FENDRR, FERD3L, FERMT1, FERMT2, FEV, FEZF1, FEZF2,
FFAR2, FGF10, FGF13, FGF16, FGF18, FGF2, FGF6, FGF8, FGF9, FGFR1, FGFR3, FGFR4, FGFRL1, FIGN, FKBP8, FKRP, FKTN, FLG, FLNA, FLNB, FLOT1, FLRT2, FLT1, FMN1, FMR1,
FN1, FN3K, FNDC3B, FNIP1, FNTB, FOLR1, FOS, FOSL2, FOXA1, FOXA2, FOXC1, FOXD3, FOXG1, FOXI1, FOXI3, FOXJ1, FOXJ3, FOXK1, FOXM1, FOXN1, FOXN4, FOXO3, FOXP2, FOXP3, FPR1,
FPR2, FRAS1, FSCN1, FSHR, FST, FTH1, FUS, FUT4, FUT7, FXN, FYB1, FZD4, FZD9, FZR1, G2E3, G3BP1, G6PD, GAB1, GAB2, GABPA, GADD45A, GADD45G, GADD45GIP1, GAL, GAL3ST1,
GALC, GALNS, GALNT1, GAMT, GAP43, GAS1, GAS6, GATA1, GATA3, GATA4, GATA6, GATM, GBA2, GBE1, GBX2, GCLC, GCLM, GCM1, GCM2, GCNT1, GDF11, GDF3, GDNF, GDPD5, GFI1,
GFI1B, GFRA3, GGN, GIGYF2, GINS1, GINS4, GIPC1, GIT2, GJA1, GJC1, GLB1, GLI2, GLI3, GLIPR1, GLIS2, GLMN, GLMP, GLRA1, GLRB, GLRX, GLRX3, GMNN, GNAI2, GNAS, GNB1,
GNL3, GNPAT, GNPNAT1, GNPTAB, GOLGA3, GP1BA, GPC3, GPHN, GPM6A, GPR132, GPR34, GPR37, GPR37L1, GPR55, GPR68, GPSM2, GPSM3, GPX1, GPX4, GPX7, GRB10, GRB2, GREM1, GRHL3, GRIA2,
GRID2, GRIN1, GRK1, GRM1, GRM2, GRN, GSN, GSTA4, GSTM5, GSTZ1, GSX2, GTF2A1, GTF2I, GTSF1, GUCA2A, GYS1, GZMB, H1-2, H19, H2AX, H2BC11, H3-3A, HADH, HAND1, HAND2,
HAP1, HAT1, HAVCR2, HAX1, HBA1, HCST, HDAC1, HDAC2, HDAC3, HDGFL2, HELLS, HES1, HEXB, HFE, HGF, HGS, HHEX, HIF1A, HIF1AN, HINT1, HIP1, HIPK1, HIPK2, HIPK3, HIVEP3,
HLA-DOA, HLA-DQB1, HLTF, HMGB1, HMGN1, HMOX1, HNF1A, HNF4A, HOPX, HORMAD1, HORMAD2, HOXA1, HOXA11, HOXA2, HOXB1, HOXB13, HP, HPCA, HPGD, HPRT1, HPS1, HPS4, HR, HRK, HSD11B2,
HSD17B12, HSF1, HSF2, HSP90AA1, HSP90B1, HSPA1A, HSPA1B, HSPA4, HSPA5, HSPB1, HSPB2, HSPB8, HSPD1, HSPG2, HTATIP2, HTR2B, HTRA2, HTT, HUS1, HYDIN, HYOU1, ICAM1, ID1, ID2, ID4,
IDO1, IDS, IDUA, IFIH1, IFNG, IFNGR1, IFT122, IFT38, IGF1, IGF2, IGF2BP1, IGF2R, IGFBP1, IKBKB, IKBKE, IKBKG, IKZF1, IL10, IL10RB, IL13, IL15RA, IL17C, IL17RA, IL17RB, IL18,
IL1R1, IL1RN, IL2, IL20RA, IL3, IL34, IL4, IL4R, IL6, IL6R, IL6ST, ILDR2, ILF3, ILK, IMMP2L, INCA1, ING1, ING2, INPP4B, INPP5D, INPP5F, INPP5K, INS, INSIG1, INSL6,
INSM1, INTU, INVS, IP6K2, IQGAP2, IRAK1, IRAK4, IRF1, IRF3, IRF6, IRS1, IRS2, ITGA1, ITGA11, ITGA2, ITGA2B, ITGA4, ITGA5, ITGA6, ITGA8, ITGAL, ITGAM, ITGB1, ITGB2, ITGB3,
ITGB4, ITGB5, ITGB7, ITGB8, ITPA, ITPR1, ITPRIP, IVNS1ABP, JAG1, JAK2, JAK3, JARID2, JDP2, JMJD1C, JMJD6, JUN, JUND, KAT14, KAT2A, KAT6B, KAT7, KAT8, KAZN, KCNA1, KCNA3,
KCNA5, KCNJ6, KCNMA1, KCNQ1OT1, KCNU1, KDF1, KDM1A, KDM2B, KDM3A, KDM4B, KDM4D, KDM5A, KDM8, KIDINS220, KIF14, KIF18A, KIF20B, KIF21B, KIF26A, KIF2A, KIF3A, KIF5A, KIF5B, KIF5C, KIF7,
KIFAP3, KIT, KITLG, KL, KLC1, KLF10, KLF13, KLF3, KLF5, KLF6, KLF7, KLK9, KMT2A, KMT2B, KMT2C, KMT2E, KRAS, KRT14, KRT16, KRT17, KRT7, KRT9, KSR1, L1CAM, LAMA1,
LAMA5, LAMB2, LAMC1, LAMP2, LARP7, LATS1, LATS2, LBR, LBX1, LCLAT1, LCN2, LDLR, LECT2, LEF1, LEMD3, LEP, LEPR, LGALS3, LGMN, LGR4, LHB, LHCGR, LHX5, LHX6, LHX9,
LIF, LIG1, LIG3, LIG4, LILRB3, LILRB4, LIMK2, LIMS1, LIN28A, LIN7C, LIN9, LIPE, LITAF, LLGL1, LMBRD1, LMNA, LMNB1, LMNB2, LMO2, LMX1A, LMX1B, LPP, LRIG1, LRP2, LRP5,
LRP8, LRRK2, LSM10, LSM11, LSP1, LTB4R, LTB4R2, LTBP4, LUM, LYNX1, LYST, LZTS1, M1AP, M6PR, MAB21L4, MAD1L1, MAD2L1, MAD2L2, MAEL, MAFB, MAFG, MAGED1, MAGEL2, MAGOH, MANBA,
MAOB, MAP1B, MAP1S, MAP2K1, MAP2K2, MAP2K3, MAP2K4, MAP2K5, MAP2K6, MAP3K1, MAP3K12, MAP3K5, MAP3K6, MAP3K7, MAP3K8, MAP4K5, MAPK1, MAPK10, MAPK11, MAPK14, MAPK3, MAPK7, MAPK8, MAPK8IP1, MAPK8IP3,
MAPK9, MAPKAP1, MAPKAPK2, MAPKAPK5, MAPT, MARCHF5, MARCO, MASTL, MAX, MBD1, MBD4, MBOAT7, MBTPS1, MC1R, MCM10, MCM2, MCM3, MCM4, MCM6, MCM7, MCM8, MCM9, MCPH1, MDC1, MDGA1,
MDGA2, MDK, MDM2, MDM4, MECOM, MECP2, MED1, MED12, MED22, MED23, MED24, MED30, MED31, MEFV, MEG3, MEGF8, MEIG1, MEIOB, MEN1, MERTK, MESP2, MEST, MET, METAP2, MFGE8,
MFN1, MFN2, MFSD2A, MGAT3, MGAT4A, MIA3, MIB1, MIER1, MIF, MIR144, MIR155, MIR184, MIR223, MIR34A, MIR378A, MIR451A, MIS18A, MKS1, MLH1, MLKL, MMP13, MMP14, MMP24, MMP28, MMP7,
MMP9, MMUT, MNT, MNX1, MORC1, MORF4L1, MOV10L1, MPG, MPI, MPIG6B, MPP1, MPZ, MRC2, MRE11, MRTFA, MRTFB, MSH2, MSH3, MSH5, MSRA, MSRB1, MSRB3, MSTN, MT-CO1, MT-ND2,
MT-ND6, MTA1, MTA2, MTERF2, MTF1, MTF2, MTFR1, MTHFD1, MTM1, MTOR, MTSS1, MTUS1, MUC2, MUC5B, MUS81, MUSK, MUTYH, MXD3, MXI1, MYB, MYBL1, MYC, MYCBP2, MYCN, MYD88,
MYF5, MYH10, MYH11, MYH9, MYO1F, MYO9B, MYSM1, NABP2, NACA, NAGPA, NANOG, NBEAL2, NBN, NBR1, NCAM1, NCAPG2, NCAPH, NCEH1, NCF1, NCKAP1, NCKAP1L, NCKIPSD, NCOA3, NCOA5, NCOA6,
NCOR2, NCSTN, NDE1, NDN, NDRG1, NDUFAF2, NDUFS4, NDUFS6, NECTIN2, NEDD9, NEFH, NEFM, NEIL3, NEK7, NES, NEU4, NEUROD1, NEUROG2, NFAT5, NFE2L1, NFE2L2, NFIA, NFKB1, NFKB2, NFKBIA,
NFKBID, NFYA, NGEF, NGFR, NHEJ1, NHLRC1, NINJ1, NIPBL, NIT1, NKX2-1, NKX2-2, NKX2-3, NKX2-5, NKX2-8, NKX3-1, NKX3-2, NLE1, NLN, NLRC4, NLRP12, NLRP3, NLRP6, NME7, NMNAT2, NNT,
NOA1, NOD2, NOG, NOL3, NONO, NOS1, NOS2, NOS3, NOTCH1, NOTCH2, NOTO, NOVA1, NOX4, NPAS4, NPC1, NPHP4, NPM1, NPR1, NPY1R, NPY2R, NQO1, NR1D1, NR1H2, NR1H3, NR1H4,
NR1I2, NR1I3, NR2E1, NR2E3, NR2F1, NR3C1, NR4A3, NR5A1, NRARP, NRAS, NRF1, NRG1, NRIP1, NRN1, NRP1, NRP2, NTAN1, NTF4, NTHL1, NTN4, NTRK2, NUDT1, NUMB, NUPR1, NUSAP1,
NXF2, NXN, OAZ3, ODAD2, ODAD3, ODC1, ODF1, OGG1, OGT, OLIG2, OLIG3, OMA1, OPA1, OPA3, OPRM1, OR8A1, ORAI1, OSCAR, OSR1, OTC, OTUD7B, OTULIN, OVOL2, OXCT1, P2RX7,
P2RY13, P2RY2, PA2G4, PABPC1L, PACS2, PAFAH1B1, PAFAH2, PAK1IP1, PAK2, PAK4, PALB2, PALLD, PANK1, PANX1, PAPOLB, PAQR3, PARG, PARK7, PARL, PARP1, PARP14, PARP2, PATZ1, PAWR, PAX1,
PAX2, PAX3, PAX5, PAX6, PAX7, PAX8, PAXIP1, PCLAF, PCMT1, PCSK2, PCSK5, PCTP, PDCD1, PDE4B, PDE4D, PDGFRA, PDGFRB, PDIA3, PDK4, PDS5A, PDS5B, PDSS2, PDX1, PEA15, PECAM1,
PEG10, PEG3, PELI1, PELI3, PELO, PER2, PERP, PEX11B, PEX13, PEX7, PFDN5, PFN2, PGGT1B, PGR, PHACTR4, PHB2, PHC2, PHF13, PHF14, PHGDH, PHIP, PHLDA2, PHOX2A, PHOX2B, PICALM,
PICK1, PIK3C3, PIK3CA, PIK3CB, PIK3CG, PIK3R1, PIK3R4, PIK3R5, PIKFYVE, PILRA, PIN1, PINK1, PINX1, PIP, PIP5K1C, PITPNA, PITX2, PITX3, PIWIL2, PKD1, PKD2, PKHD1, PKN1, PKNOX1, PKP3,
PLA2G10, PLA2G3, PLA2G4A, PLA2G5, PLAC1, PLAGL1, PLAT, PLAU, PLAUR, PLCD1, PLCD4, PLCG2, PLD1, PLD6, PLEC, PLEKHA5, PLG, PLIN2, PLIN5, PLK1, PLK2, PLK3, PLK4, PLP1, PLRG1,
PLSCR1, PLXNA2, PLXNA3, PLXNA4, PLXNB2, PLXNC1, PLXND1, PMAIP1, PML, PMM2, PMP22, PMS2, PNP, PNPLA2, PNPLA6, PNPLA8, PNPO, PNPT1, POFUT2, POLB, POLD1, POLG, POLG2, POLK, POLL,
POLQ, POLR3F, POMC, POMGNT1, POMK, POMT2, PON1, PON2, PON3, POR, POSTN, POT1, POU2AF1, POU2F3, POU3F2, POU3F3, POU4F2, POU4F3, PPARA, PPARD, PPARG, PPARGC1A, PPARGC1B, PPBP, PPIF,
PPM1A, PPM1D, PPM1K, PPP1R13L, PPP1R15A, PPP1R3A, PPP1R3C, PPP1R9B, PPP4C, PPP5C, PRDM1, PRDM8, PRDM9, PRDX1, PRDX2, PRDX3, PRDX4, PRDX6, PREX1, PRF1, PRICKLE1, PRIMPOL, PRKAA1, PRKAA2, PRKAB1,
PRKAB2, PRKCA, PRKCD, PRKCE, PRKCI, PRKCQ, PRKDC, PRKN, PRLR, PRMT1, PRMT2, PRMT5, PRMT6, PRMT7, PRND, PRNP, PROKR2, PROX1, PRPF19, PRPH2, PRSS21, PSAP, PSEN1, PSEN2, PSMD4,
PSME3, PSME4, PSTPIP2, PTBP2, PTCD2, PTCH1, PTEN, PTF1A, PTGER2, PTGER4, PTGES, PTGES3, PTGS1, PTGS2, PTHLH, PTK2, PTK2B, PTN, PTP4A2, PTPMT1, PTPN11, PTPN13, PTPN22, PTPN6, PTPRA,
PTPRB, PTPRC, PTPRE, PTPRF, PTPRS, PTRH2, PTTG1, PTX3, PUM1, PURA, PXDN, PYGO2, QTRT1, RAB27A, RABGGTA, RAC1, RAC2, RAD18, RAD21L1, RAD50, RAD51, RAD51D, RAD54B, RAD54L, RAD54L2,
RAD9B, RAE1, RAF1, RAG1, RALBP1, RANBP1, RANBP10, RANBP9, RAP1A, RAPGEF1, RAPGEF2, RAPGEF3, RAPGEF6, RAPH1, RARA, RARRES2, RASA1, RASA3, RASD1, RASGRF1, RASGRP4, RASIP1, RASL10B, RASSF1, RASSF2,
RASSF5, RASSF9, RAX, RB1, RB1CC1, RBBP6, RBBP8, RBCK1, RBL1, RBL2, RBM3, RBM5, RBP4, RBPJ, RBX1, RCAN1, RCHY1, RCOR2, RDH12, RECQL, RECQL4, RECQL5, REG1B, REL, RELA,
RELB, RELN, REST, RET, RETREG3, REV3L, RGCC, RGN, RGPD1, RGS10, RGS16, RHEB, RHO, RHOB, RHOH, RICTOR, RIF1, RIGI, RIPK3, RIPK4, RIPPLY3, RIT1, RLIM, RLN1, RNASEH1,
RNASEH2B, RNASEL, RNF10, RNF128, RNF168, RNF4, RNF7, RNF8, ROBO1, ROBO2, ROBO3, ROBO4, ROCK1, ROPN1L, ROR2, RORA, RORC, RPA1, RPGRIP1L, RPL22, RPL24, RPL27A, RPL29, RPS6, RPS6KA5,
RPS7, RPTOR, RRAGA, RRM2B, RRN3, RTEL1, RTN2, RTN4, RTN4R, RUNX1, RUNX2, RUNX3, RXRA, RXRB, RYR1, S100A4, S100A9, S1PR1, S1PR2, S1PR3, SAFB, SALL1, SALL4, SAMHD1, SARM1,
SAT1, SAV1, SBDS, SBNO2, SC5D, SCAMP1, SCARF1, SCHIP1, SCIMP, SCMH1, SCO2, SDC1, SDC4, SDCCAG8, SDHD, SEC23B, SEC61A1, SEL1L, SELE, SELENOF, SELENOK, SELENON, SELENOP, SELL, SELP,
SELPLG, SEMA3A, SEMA3C, SEMA3F, SEMA4A, SEMA4C, SEMA7A, SENP1, SEPTIN12, SEPTIN9, SERPINB1, SERPINB5, SERPINB9, SERPINE2, SERTAD2, SESN2, SETD1A, SETD5, SETD7, SETDB1, SFN, SFRP2, SGCE, SGMS1, SGMS2,
SGO1, SGPL1, SGPP1, SH2B3, SH2D3C, SH3BP2, SH3GLB1, SHARPIN, SHC1, SHH, SIGIRR, SIGLEC15, SIGLEC8, SIK3, SIM1, SIN3B, SIRT1, SIRT2, SIRT3, SIRT6, SIRT7, SIX1, SKI, SKIL, SKOR2,
SKP2, SLC12A6, SLC13A5, SLC15A2, SLC18A1, SLC18A2, SLC1A1, SLC1A2, SLC1A3, SLC20A1, SLC22A3, SLC25A12, SLC25A19, SLC25A23, SLC25A25, SLC25A31, SLC25A4, SLC26A1, SLC26A2, SLC26A3, SLC26A8, SLC27A1, SLC27A2, SLC27A4, SLC29A3,
SLC2A1, SLC2A4, SLC35C1, SLC37A4, SLC40A1, SLC4A2, SLC4A3, SLC4A7, SLC6A3, SLC7A1, SLC7A11, SLC8A1, SLCO2A1, SLIT2, SLX1A, SLX4, SMAD3, SMAD4, SMAD5, SMAD7, SMAP1, SMARCA1, SMARCA4, SMARCA5, SMARCAL1,
SMARCB1, SMARCC2, SMC1A, SMC1B, SMC3, SMCHD1, SMCP, SMG1, SMN1, SMO, SMOC1, SMPD1, SMUG1, SMURF2, SMYD1, SNAI1, SNAPIN, SNCA, SNCG, SNPH, SNRPN, SNX27, SOD1, SOD2, SORBS3,
SOS1, SOSTDC1, SOX1, SOX10, SOX11, SOX2, SP2, SP3, SPAG16, SPART, SPATA22, SPEF2, SPI1, SPIB, SPINK2, SPINT1, SPO11, SPOP, SPOUT1, SPP1, SPPL2A, SPTAN1, SPTBN1, SPTLC2, SQSTM1,
SRR, SRRT, SSBP3, SSR3, SSTR1, ST14, ST3GAL4, ST3GAL6, STAG1, STAT1, STAT3, STAT5A, STAT6, STC2, STEAP3, STEAP4, STIL, STIM1, STIM2, STIP1, STK11, STK25, STK4, STK40, STUB1,
SUCLA2, SUCO, SUDS3, SULF1, SULF2, SUMF1, SURF1, SUZ12, SV2A, SWAP70, SYCE1, SYCP2, SYF2, SYK, SYN3, SYNE2, SYNGAP1, SYT7, SYVN1, TAB1, TACC3, TADA3, TAF10, TAF4, TAF4B,
TAL1, TALDO1, TAMALIN, TARDBP, TAS1R1, TASP1, TAX1BP1, TBC1D1, TBC1D10A, TBC1D4, TBPL1, TBX1, TBX20, TBX21, TBX22, TBX4, TBXT, TCAP, TCF3, TCF7L2, TCOF1, TDG, TDO2, TDP1, TDP2,
TDRD1, TDRD5, TDRD6, TDRD7, TDRD9, TDRKH, TECPR1, TEKT2, TENM4, TENT2, TERB1, TERC, TERF1, TERF2IP, TERT, TET1, TET2, TEX15, TFAM, VCF1

Link: http://www.informatics.jax.org/searches/Phat.cgi?id=MP:0005621
